4 iron, 4 sulfur cluster binding
Mus musculus, Gene Ontology annotations

Binding to a 4 iron, 4 sulfur (4Fe-4S) cluster; this cluster consists of four iron atoms, with the inorganic sulfur atoms found between the irons and acting as bridging ligands.

Identifier: GO:0051539
Synonyms: 4 Fe 4 S cluster binding; 4 iron, 4 sulphur cluster binding; 4Fe-4S cluster binding; iron-sulfur cluster 4Fe-4S binding; iron-sulphur cluster 4Fe-4S binding; tetrairon tetrasulfide cluster binding
Parent terms: is a iron-sulfur cluster binding
Aspect: molecular function
Evidence codes: IBA biological aspect of ancestor; IDA direct assay; IEA electronic annotation; ISO sequence orthology; ISS sequence or structural similarity

Genes annotated directly (13):
- Aco1 (aconitase 1): enables, ISS; IBA; IEA; ISO
- Aco2 (aconitase 2, mitochondrial): enables, IEA; IBA; ISO
- Dph1 (diphthamide biosynthesis 1): enables, ISS
- Dph2 (DPH2 homolog): enables, ISS
- Exo5 (exonuclease 5): enables, IDA PMID:23095756; IEA; ISO
- Ireb2 (iron responsive element binding protein 2): enables, IBA; ISO
- Isca2 (iron-sulfur cluster assembly 2): enables, IBA
- Nfu1 (NFU1 iron-sulfur cluster scaffold): enables, ISS; IBA; IEA; ISO
- Nubpl (nucleotide binding protein-like): enables, IBA; IEA; ISO
- Prim2 (DNA primase, p58 subunit): enables, ISS; IEA; ISO
- Rsad1 (radical S-adenosyl methionine domain containing 1): enables, IEA; IBA
- Rsad2 (radical S-adenosyl methionine domain containing 2): enables, ISS; IBA; IEA; ISO
- Sdhb (succinate dehydrogenase complex, subunit B, iron sulfur (Ip)): enables, ISS

Genes annotated directly: enables, IEA; ISO (4):
Etfdh Mettl17 Mocs1 Polr3f

Genes annotated directly: enables, IEA (12):
Ndufs7, Cdkal1, Cdk5rap1, Ndufs8, Ndufv1, Tyw1, Rtel1, Nubp2, Nubp1, Nthl1, Mutyh, Lias
